GO term: 1-phosphatidylinositol-3-kinase activity
Species: Aspergillus nidulans FGSC A4
Database: Gene Ontology annotations
Description: Catalysis of the reaction: a 1-phosphatidyl-1D-myo-inositol + ATP = a 1-phosphatidyl-1D-myo-inositol 3-phosphate + ADP + H+.
Identifier: GO:0016303
Synonyms: 1-phosphatidylinositol 3-kinase activity; PI3-kinase activity; PI3K; PtdIns-3-kinase activity
Parent terms: is a phosphatidylinositol kinase activity
Aspect: molecular function
Evidence codes: IBA biological aspect of ancestor; IEA electronic annotation

Genes annotated directly (1):
- ANIA_04709 (phosphatidylinositol 3-kinase VPS34): enables, IBA; IEA
